regulation of ventricular cardiac muscle cell action potential
Canis lupus familiaris, Gene Ontology annotations

Any process that modulates the frequency, rate or extent of action potential creation, propagation or termination in a ventricular cardiac muscle cell contributing to the regulation of its contraction. This typically occurs via modulation of the activity or expression of voltage-gated ion channels.

Identifier: GO:0098911
Parent terms: is a regulation of cardiac muscle cell contraction; is a regulation of cardiac muscle cell action potential
Regulates: regulates ventricular cardiac muscle cell action potential
Aspect: biological process
Evidence codes: IEA electronic annotation

Genes annotated directly: involved in, IEA (8):
- PKP2 (plakophilin 2)
- DLG1 (discs large MAGUK scaffold protein 1)
- RYR2 (ryanodine receptor 2)
- CTNNA3 (catenin alpha 3)
- DSG2 (desmoglein 2)
- CAV1 (caveolin 1)
- DSP (desmoplakin)
- DSC2 (desmocollin 2)
